# MP_INCREASED_MEMORY_MARKER_CD4_NEGATIVE_NK_T_CELL_NUMBER

Organism: Mus musculus
Source: MSigDB 2026.2.Mm, Mammalian Phenotype Ontology

increase in the number of memory-marker CD4-negative NK T cells with a CD44+ CD62L- phenotype

Members (9):
- Arpc1b (actin related protein 2/3 complex, subunit 1B)
- Bach2 (BTB and CNC homology, basic leucine zipper transcription factor 2)
- Bahd1 (bromo adjacent homology domain containing 1)
- Dph6 (diphthamine biosynthesis 6)
- Gimap6 (GTPase, IMAP family member 6)
- Mettl6 (methyltransferase 6, methylcytidine)
- Pepd (peptidase D)
- Prkab1 (protein kinase, AMP-activated, beta 1 non-catalytic subunit)
- Tmprss6 (transmembrane serine protease 6)

Exact source: MP:0013514
